Set: MP:0002217 small lymph nodes
Species: Mus musculus
Database: Enrichr library MGI Mammalian Phenotype 2017
Set type: genes associated with a phenotype

Genes (20):
- Il15 (interleukin 15)
- Nlk (nemo like kinase)
- Itgal (integrin alpha L)
- Eef1a2 (eukaryotic translation elongation factor 1 alpha 2)
- Ccr7 (C-C motif chemokine receptor 7)
- Xrcc6 (X-ray repair cross complementing 6)
- THUMPD3-AS1
- Prkdc (protein kinase, DNA activated, catalytic polypeptide)
- Ighm (immunoglobulin heavy constant mu)
- Coro1a (coronin, actin binding protein 1A)
- Satb1 (special AT-rich sequence binding protein 1)
- Rag2 (recombination activating gene 2)
- Zap70 (zeta-chain (TCR) associated protein kinase)
- Atp6v1b2 (ATPase, H+ transporting, lysosomal V1 subunit B2)
- Kmt2e (lysine (K)-specific methyltransferase 2E)
- Atm (ataxia telangiectasia mutated)
- Flt3 (FMS-like tyrosine kinase 3)
- Pik3cd (phosphatidylinositol-4,5-bisphosphate 3-kinase catalytic subunit delta)
- Il2rg (interleukin 2 receptor, gamma chain)
- Il7 (interleukin 7)
